# CCCCUCC

Organism: Gallus gallus
Source: miEAA, miRBase Seed family mature

microRNAs (1):
gga-miR-6547-3p
